Organism: Homo sapiens
Source: ChEA3 tissue library, pancreas
Content: genes co-expressed with the factor in samples of this tissue

Co-expressed genes (300):
RP11-707M1.1, CST4, ARHGAP20, HOXD13, OR4X2, CST1, HOXD10, AKR1B1P8, ALDH3A1, AKR1B1, RP11-444K7.8, AC097523.3, RRM1, RP11-340I6.4, YAP1P2, SIT1, MRE11P1, TNN, HEG1, RCN1P1, IFNB1, RP11-107C10.1, RP11-535N6.2, HLA-DRB2, DIS3L2P1,
AKR1B1P7, KRTAP1-5, CT45A3, TBX18, BOD1P1, RP11-443P15.2, XAGE2, FTLP19, POU4F1, PRPF19P1, CTD-2057J6.2, PAGE1, OR51Q1, PASD1, GAGE12H, ANKRD30BL, PCDHGB5, CST2, CT45A10, OR51I2, MTND1P20, RLIMP2, ZFHX3, OR51A10P, CTC-295J13.3,
GU182351.6, SPANXA1, SPANXA2, GLULP6, ABCG2, IRS4, SIAE, OR52D1, ALPI, HOXA9, MET, SPINK13, SMC1A, SLC37A2, IGKV1OR-3, RP11-430C1.2, G6PD, OR11M1P, HNRNPA3P4, RP1-107N3.1, FOLR1, SCDP1, E2F7, FABP6, ELOA3BP,
AC104389.31, CTD-3066C23.1, DEPDC7, DUX4L20, DUX4L22, DUX4L23, DUX4L24, AC002127.2, RP6-24A23.6, ARHGAP23P1, RP11-453D16.1, STUM, HLA-DRB6, GOLGA6L1, DBIP2, RP11-108A14.2, RP11-248E9.4, AC079781.5, AC083875.2, IMP3P2, CT45A6, RP11-9E13.4, CCN5, SLC25A1P4, PCDHGA3,
HOXA10, RP1-169K13.3, OR13K1P, NBPF6, RP11-449L13.2, OR51I1, SIGLEC15, CYCSP11, TCAM1P, RP11-621H8.1, RP11-227D13.2, ST13P11, BAK1P2, RP3-406C18.1, RP11-807E13.2, AC103563.7, RP1-142F18.2, UBE2L6, AKR1B1P4, MRPS18BP2, TOX2, ASS1P5, CENPF, HMGA1P7, CT45A5,
SCD, EIF3KP3, CLSPN, BASP1, KNTC1, OOEP, RP11-339F13.2, AC002075.3, MTCO1P8, RPS17P15, RP11-215D10.1, RP11-201O14.2, FLVCR2, MTND4P21, HELLS, U82670.9, RP5-1061H20.3, RP3-384D21.2, CDC27P1, RCN1, EXO1, H1-8, PARP14, RP4-781L3.1, CHCHD2P1,
PRG3, DDX43, CCDC34, HOXA13, POLQ, STC2, TIMM9P1, RPS24P12, AC090094.1, TICRR, HUWE1, ACSL5, ALPL, CAT, FOXF2, MRE11, GAGE12J, SMARCE1P4, RP11-1033H12.3, RP11-51C14.1, UGT1A2P, RPL7L1P4, RP11-213G2.1, SAMD9L, RP11-20L24.1,
RP4-581F12.1, SEPTIN14P17, DUSP1, RAC1P3, CDCA7L, SETP14, TBXAS1, NBPF4, WDR3, ZIC5, SLC15A3, BST2, RP11-146E13.5, EDDM3CP, KRT43P, ANXA2R, BTN3A3, HOXD9, RDX, ADAM21P1, CCN1, WNT10B, DDX46, PZP, CHCHD4P5,
SPDL1, FTH1P23, CUL4B, IFNWP15, RP11-21I4.3, RP4-614C10.4, XXBAC-BPG16N22.5, ABTB2, RP11-90H3.1, BLM, TRPS1, HOXC10, SLC25A24P2, CHEK1, RP1-154J13.2, DNAJC21, KCNJ5-AS1, RPL39P28, ST13P14, HOXB7, RPL35AP, IGHV3OR16-8, TRAV10, TRAJ25, HAUS6P3,
SMIM10, PRC1, AKR1B1P6, RPS6P8, CEP295, PRKCA, RP11-296I10.5, MKI67, FAM133A, CIT, KTN1, AC007064.25, CTB-78O21.1, CIMAP1D, UBE2Q2P9, RP11-87N3.6, MTND4P27, FANCI, HMGA1P6, RP11-180P8.4, ALX1, AC092798.2, AP005901.1, COX6CP17, KNL1,
RP1-69E11.3, CSF2RBP1, RP11-470B22.1, KIF15, CTA-150C2.20, RP11-501C14.7, HNF4G, SLC25A24P1, IQSEC2, MTND4P6, CHML, DIAPH3, IGHV3-19, UGT1A13P, CTD-2553L13.7, CAV2, NASP, LAP3P2, ASPM, SATB2, ERAP2, RP11-846F4.10, AC013410.1, HSPA8P20, AADACP1,
CFHR2, RPS20P20, EHF, OAS2, TMPO, NETO2, CREBZF, PGAM3P, FOXC2, CHST15, FABP3, MORF4L1P4, L3HYPDH, RBM15, TRAV19, AC011998.2, RP11-384B12.3, RP11-736I10.2, FAM81A, RP11-343C2.10, NCAPD3, EIF5A2, TRIM44, SP9, RP11-44N21.2

Transcription factor: HOXD11 (homeobox D11)
